Organism: Homo sapiens
Source: Enrichr library BioPlanet 2019
Set type: genes taking part in a curated pathway
Resource: https://tripod.nih.gov/bioplanet/

Genes (42):
- CTNNB1 (catenin beta 1)
- TRAF2 (TNF receptor associated factor 2)
- MMP9 (matrix metallopeptidase 9)
- TRAF1 (TNF receptor associated factor 1)
- TRAF5 (TNF receptor associated factor 5)
- TNFSF12-TNFSF13 (TNFSF12-TNFSF13 readthrough)
- HDAC1 (histone deacetylase 1)
- RELA (RELA proto-oncogene, NF-kB subunit)
- JUN (Jun proto-oncogene, AP-1 transcription factor subunit)
- GSK3B (glycogen synthase kinase 3 beta)
- NFKBIB (NFKB inhibitor beta)
- RAC1 (Rac family small GTPase 1)
- CASP3 (caspase 3)
- SHH (sonic hedgehog signaling molecule)
- MAPK8 (mitogen-activated protein kinase 8)
- IKBKB (inhibitor of nuclear factor kappa B kinase subunit beta)
- RIPK1 (receptor interacting serine/threonine kinase 1)
- CHUK (component of inhibitor of nuclear factor kappa B kinase complex)
- TRAF3 (TNF receptor associated factor 3)
- IL6 (interleukin 6)
- MAP3K7 (mitogen-activated protein kinase kinase kinase 7)
- AKT2 (AKT serine/threonine kinase 2)
- MAPK1 (mitogen-activated protein kinase 1)
- MAPK9 (mitogen-activated protein kinase 9)
- FADD (Fas associated via death domain)
- NFKBIA (NFKB inhibitor alpha)
- MAPK14 (mitogen-activated protein kinase 14)
- AKT1 (AKT serine/threonine kinase 1)
- TNFSF12 (TNF superfamily member 12)
- TNFRSF12A (TNF receptor superfamily member 12A)
- CCL5 (C-C motif chemokine ligand 5)
- CASP8 (caspase 8)
- CD163 (CD163 molecule)
- BIRC2 (baculoviral IAP repeat containing 2)
- CASP7 (caspase 7)
- CCL2 (C-C motif chemokine ligand 2)
- NFKB1 (nuclear factor kappa B subunit 1)
- RELB (RELB proto-oncogene, NF-kB subunit)
- RAF1 (Raf-1 proto-oncogene, serine/threonine kinase)
- TNFRSF25 (TNF receptor superfamily member 25)
- MAPK3 (mitogen-activated protein kinase 3)
- NFKB2 (nuclear factor kappa B subunit 2)

Gene list: TWEAK signaling pathway
